Organism: Homo sapiens
Source: Harmonizome dataset HMDB Metabolites of Enzymes
Set type: metabolite
Association: protein-metabolite associations by manual literature curation
Measurement: association by literature curation

Genes (34):
APOA1 APOA4 APOA5 APOB APOC3 APOE CD36 CEL CES1 CETP CPT1A CPT1B CPT2 DGAT1 DGAT2 LIPA LIPC LIPE LIPF LIPG LPL MGLL MOGAT1 MOGAT2 MOGAT3
MTTP P4HB PLB1 PNLIP PNLIPRP1 PNLIPRP2 PNPLA3 PNPLA4 SLC27A1

Gene list: TG(20:3n6/o-18:0/20:4(8Z,11Z,14Z,17Z))
Link: http://www.hmdb.ca/metabolites/HMDB54008
